# positive regulation of protein kinase activity (GO:0045860)

Organism: Caenorhabditis elegans
Source: WormEnrichr library GO Biological Process AutoRIF Predicted zscore
Set type: genes predicted for the term from their co-expression with genes already linked to it

Genes (200):
bam-2, ulp-4, F47D12.9, F33G12.6, dip-2, ark-1, ztf-17, fnip-2, mvk-1, nhr-274, lst-2, pqn-80, unc-94, ncl-1, B0511.12, par-3, T01D3.3, clh-3, F07C6.4, ist-1, rom-4, csk-1, snf-6, pac-1, pis-1,
nhr-19, lpin-1, pxf-1, M02E1.1, rhgf-3, ric-7, dgk-4, T11G6.5, spsb-1, wdr-20, Y54G2A.26, plpp-1.1, lat-1, tres-1, F28C1.3, eat-16, ipla-2, nhr-1, rbc-2, plx-1, hmr-1, rict-1, cdgs-1, bet-1, mfb-1,
tex-2, ZC443.3, unc-71, sam-10, sup-17, daf-19, ikke-1, sto-4, rlbp-1, ing-3, K02A6.3, T28B11.1, daf-4, nhl-3, bris-1, K10C3.4, cyld-1, fbxl-1, ZK688.5, atg-9, Y43F8C.3, Y54G2A.11, mig-22, pqn-20, F26F12.3,
plst-1, M01B12.4, lin-59, csnk-1, afd-1, mrck-1, cbp-1, mtm-3, miz-1, sos-1, ced-1, K09F5.6, apl-1, F53A2.9, M01H9.3, sma-9, rab-7, K05F1.6, maco-1, unc-57, smp-1, adm-2, Y50D7A.8, unc-26, pros-1,
rskn-1, ksr-1, apb-1, atf-7, sur-2, C32D5.7, W06H8.6, lin-23, nhr-66, rin-1, nnt-1, spk-1, unc-34, frm-1, cnk-1, sel-5, nhr-20, hsf-1, phac-1, F56C9.10, nhr-4, F57A8.1, dsh-1, nhr-100, nhr-138,
let-526, egrh-3, sqv-5, ZK829.9, nhr-88, snx-27, ehs-1, F57G12.1, gldi-3, gap-3, pqn-18, sel-8, ipla-6, magu-2, mbk-2, T10D4.6, ippk-1, C39F7.5, pkc-1, let-607, camt-1, phkb-1, F36D4.5, flcn-1, vab-3,
R04E5.8, F53C11.5, kin-4, tol-1, C35E7.4, egl-27, hlh-30, M03C11.3, wnk-1, zfp-1, vab-1, hda-4, mask-1, kin-19, daf-1, F41H10.3, pqn-41, ptp-3, ced-5, sax-7, dkf-2, mig-38, unc-16, daf-16, pdzd-8,
drap-1, gls-1, sup-37, frm-7, Y50D7A.1, dpy-21, ptc-1, lst-6, epc-1, unc-73, pho-5, rabx-5, num-1, Y42A5A.1, Y97E10AR.1, grk-1, rnp-1, zer-1, mnk-1, rgs-1, frl-1, gld-2, gid-2, nhl-2, npp-7
